microRNA set: postsynaptic actin cytoskeleton (GO:0098871)
Species: Mus musculus
Database: miEAA, GO Annotations indirect mature

microRNAs (49):
mmu-let-7b-5p mmu-miR-1188-5p mmu-miR-1194 mmu-miR-1195 mmu-miR-1224-5p mmu-miR-136-5p mmu-miR-141-3p mmu-miR-149-5p mmu-miR-15a-5p mmu-miR-181a-5p mmu-miR-185-5p mmu-miR-1906 mmu-miR-19b-3p mmu-miR-200a-3p mmu-miR-223-3p mmu-miR-24-3p mmu-miR-26a-5p mmu-miR-301b-3p mmu-miR-3065-5p mmu-miR-3082-5p mmu-miR-3089-5p mmu-miR-30e-5p mmu-miR-3106-5p mmu-miR-324-3p mmu-miR-329-3p
mmu-miR-340-5p mmu-miR-3473a mmu-miR-3473d mmu-miR-34a-5p mmu-miR-34b-5p mmu-miR-362-3p mmu-miR-362-5p mmu-miR-377-3p mmu-miR-425-5p mmu-miR-494-3p mmu-miR-503-5p mmu-miR-5110 mmu-miR-540-5p mmu-miR-546 mmu-miR-665-3p mmu-miR-667-3p mmu-miR-668-3p mmu-miR-674-5p mmu-miR-741-3p mmu-miR-758-3p mmu-miR-7b-5p mmu-miR-804 mmu-miR-882 mmu-miR-9-5p
